GO term: saliva secretion
Species: Rattus norvegicus
Database: Gene Ontology annotations
Description: The regulated release of saliva from the salivary glands. In man, the saliva is a turbid and slightly viscous fluid, generally of an alkaline reaction, and is secreted by the parotid, submaxillary, and sublingual glands. In the mouth the saliva is mixed with the secretion from the buccal glands. In man and many animals, saliva is an important digestive fluid on account of the presence of the peculiar enzyme, ptyalin.
Identifier: GO:0046541
Synonyms: salivation
Parent terms: is a body fluid secretion; is a digestive system process; is a secretion by tissue
Aspect: biological process
Evidence codes: IEA electronic annotation; ISO sequence orthology

Genes annotated directly (3):
- Chrm1 (cholinergic receptor, muscarinic 1): involved in, IEA
- Chrm3 (cholinergic receptor, muscarinic 3): acts upstream of or within, ISO | involved in, IEA
- Slc4a9 (solute carrier family 4 member 9): involved in, ISO

Genes annotated directly: acts upstream of or within, ISO (5):
- Aqp5 (aquaporin 5)
- Kcnma1 (potassium calcium-activated channel subfamily M alpha 1)
- Kcnn4 (potassium calcium-activated channel subfamily N member 4)
- Nkx2-3 (NK2 homeobox 3)
- Trpc1 (transient receptor potential cation channel, subfamily C, member 1)
